Cosavirus A VP2
Homo sapiens, Enrichr library Virus-Host PPI P-HIPSTer 2020

Set type: human proteins that interact, or are predicted to interact, with a virus or viral protein
Resource: http://phipster.org/

Genes (24):
APP ATM BAG3 BRCA1 CD46 CD55 CSMD3 FN1 GRB2 ICAM1 ICAM5 NPM1 SELP SFN SRC STAT1 STAT3 VCAM1 YWHAB YWHAE YWHAG YWHAH YWHAQ YWHAZ
